Organism: Danio rerio
Source: FishEnrichr library Phenotype GeneRIF Predicted zscore
Set type: genes predicted for the term from their co-expression with genes already linked to it

Genes (79):
- angptl1a (angiopoietin like 1a)
- apln (apelin)
- aqp1a.1 (aquaporin 1 (Colton blood group) a, tandem duplicate 1)
- bbip1 (BBSome interacting protein 1)
- cbfb (core-binding factor subunit beta)
- ccl25b (C-C motif chemokine ligand 25b)
- ccn2a (cellular communication network factor 2a)
- cd164 (CD164 molecule, sialomucin)
- cisha (cytokine inducible SH2 containing protein a)
- cnn2 (calponin 2)
- crb3a (crumbs cell polarity complex component 3a)
- csrp1a (cysteine and glycine rich protein 1a)
- cxcl18b (chemokine (C-X-C motif) ligand 18b)
- dll4 (delta like canonical Notch ligand 4)
- dpt (dermatopontin)
- dysf (dysferlin, limb girdle muscular dystrophy 2B (autosomal recessive))
- ednraa (endothelin receptor type Aa)
- egfl7 (EGF like domain multiple 7)
- esama (endothelial cell adhesion molecule a)
- esr2a (estrogen receptor 2a)
- etsrp (ETS1-related protein)
- fev (FEV transcription factor, ETS family member)
- fli1 (Fli-1 proto-oncogene, ETS transcription factor)
- flt4 (fms related receptor tyrosine kinase 4)
- fn1b (fibronectin 1b)
- fosab (Fos proto-oncogene, AP-1 transcription factor subunit b)
- fosl2 (FOS like 2, AP-1 transcription factor subunit)
- gadd45ba (growth arrest and DNA damage inducible beta a)
- gas6 (growth arrest specific 6)
- gfi1b (growth factor independent 1B transcriptional repressor)
- gja4 (gap junction protein alpha 4)
- gna12a (G protein subunit alpha 12a)
- hey2 (hes related family bHLH transcription factor with YRPW motif 2)
- hmox1a (heme oxygenase 1a)
- ifitm1 (interferon induced transmembrane protein 1)
- itga2b (integrin subunit alpha 2b)
- jdp2b (Jun dimerization protein 2b)
- klf6a (KLF transcription factor 6a)
- ldb2a (LIM domain binding 2a)
- lmo2 (LIM domain only 2 (rhombotin-like 1))
- lpar1 (lysophosphatidic acid receptor 1)
- lpp (LIM domain containing preferred translocation partner in lipoma)
- lzts2a (leucine zipper, putative tumor suppressor 2a)
- marchf8 (membrane-associated ring finger (C3HC4) 8)
- mef2aa (myocyte enhancer factor 2aa)
- meis1b (Meis homeobox 1 b)
- mfng (MFNG O-fucosylpeptide 3-beta-N-acetylglucosaminyltransferase)
- mstna (myostatin a)
- mvp (major vault protein)
- myh11a (myosin, heavy chain 11a, smooth muscle)
- nrarpa (NOTCH regulated ankyrin repeat protein a)
- osr2 (odd-skipped related transciption factor 2)
- p2rx4a (purinergic receptor P2X, ligand-gated ion channel, 4a)
- p2rx7 (purinergic receptor P2X, ligand-gated ion channel, 7)
- pdgfrb (platelet-derived growth factor receptor, beta polypeptide)
- rab1ab (RAB1A, member RAS oncogene family b)
- rap1b (RAP1B, member of RAS oncogene family)
- s1pr1 (sphingosine-1-phosphate receptor 1)
- sdc4 (syndecan 4)
- sele (selectin E)
- serpine1 (serpin peptidase inhibitor, clade E (nexin, plasminogen activator inhibitor type 1), member 1)
- smad7 (SMAD family member 7)
- snx5 (sorting nexin 5)
- sox18 (SRY-box transcription factor 18)
- sox7 (SRY-box transcription factor 7)
- spns2 (SPNS lysolipid transporter 2, sphingosine-1-phosphate)
- spry4 (sprouty homolog 4 (Drosophila))
- stab2 (stabilin 2)
- tal1 (T-cell acute lymphocytic leukemia 1)
- tcf21 (transcription factor 21)
- tfpi2 (tissue factor pathway inhibitor 2)
- tgfb1b (transforming growth factor, beta 1b)
- tie1 (tyrosine kinase with immunoglobulin-like and EGF-like domains 1)
- timp2a (TIMP metallopeptidase inhibitor 2a)
- tmem88a (transmembrane protein 88 a)
- tspan36 (tetraspanin 36)
- urp1 (urotensin-related peptide 1)
- vegfaa (vascular endothelial growth factor Aa)
- zeb2a (zinc finger E-box binding homeobox 2a)

Gene list: facial lymphatic vessel
